Set: Follicular Dendritic cell - Lymph Node
Species: Homo sapiens
Database: Enrichr library HuBMAP ASCTplusB augmented 2022
Set type: marker genes of a cell type
Resource: https://hubmapconsortium.github.io/ccf-asct-reporter/

Genes (110):
CD86, CXCL12, MS4A7, C1QA, IGHD, KMO, CMKLR1, FCRL5, TREML2, SPIB, CD72, C3, HLA-DOA, TNFRSF1B, BANK1, FCGR2B, CD74, FCER2, MMP9, CCR5, IRF8, TNFRSF13C, ADAM28, KLHL14, IL33,
CD79A, ARHGAP24, EBF1, SCIMP, MFGE8, CXCL13, CLEC17A, PIK3AP1, PLD4, SLCO2B1, RAMP2, PIP5K1B, SIGLEC14, LILRB1, CSF1R, TLR10, FCRL1, LRRC18, CPNE5, NIBAN3, ACKR1, TLR8, CD1D, CR1, PLA2G2D,
GAPT, LY86, RASGRP3, TNFRSF13B, COL19A1, RNASE6, CIITA, FPR1, COL1A2, SLC2A5, FCRL2, MS4A2, SIGLEC10, FGD2, CPED1, WDFY4, ARL11, BTBD6P1, MILR1, CD19, CD180, NAPSB, CD1C, MADCAM1, ADAMDEC1,
CNR2, RUBCNL, LILRA2, ABCA6, VCAN, PNOC, GAS1, TFEC, CD22, FCGR1BP, BCL11A, CR2, DAB2, HLA-DOB, PAX5, MARCHF1, HVCN1, FCRLA, VPREB3, SERPINF1, ALOX5, PCDH9, RP11-34E5.4, SNX29P2, ICAM1,
FGL2, PDPN, CD40, CCL2, CR1L, IGSF6, MPEG1, PDGFRA, VCAM1, CXCL9
